Organism: Homo sapiens
Source: Enrichr library DisGeNET
Set type: genes associated with a disease
Resource: https://www.disgenet.org

Genes (22):
ASAP2, CCL2, TLR2, PDAP1, CXCR1, MTPAP, REG3A, ACP3, NLRP3, TIMP1, TLR4, CCL5, ASAP1, WDR26, MRPS30, TUSC2, AMBP, CXCL2, CXCL8, PAPOLA, MMP9, PTX3

Set: Acute pyelonephritis
